Organism: Rattus norvegicus
Source: miEAA, GO Annotations indirect mature

microRNAs (22):
rno-miR-223-3p, rno-let-7a-5p, rno-miR-383-5p, rno-miR-29a-3p, rno-miR-100-5p, rno-miR-206-3p, rno-miR-27b-3p, rno-miR-190a-5p, rno-miR-1-3p, rno-miR-29b-3p, rno-miR-208b-3p, rno-miR-27a-3p, rno-miR-150-5p, rno-miR-99a-5p, rno-miR-30e-5p, rno-miR-9a-3p, rno-miR-99b-5p, rno-miR-200a-3p, rno-miR-320-3p, rno-miR-203a-3p, rno-miR-214-3p, rno-miR-30a-3p

microRNA set: female pregnancy (GO:0007565)
